# GOBP_MONOACYLGLYCEROL_METABOLIC_PROCESS

Organism: Homo sapiens
Source: MSigDB 2026.2.Hs, GO biological process

monoacylglycerol metabolic process

Members (14):
- ABHD12 (abhydrolase domain containing 12, lysophospholipase)
- ABHD12B (abhydrolase domain containing 12B)
- ABHD16A (abhydrolase domain containing 16A, phospholipase)
- ABHD16B (abhydrolase domain containing 16B)
- ABHD6 (abhydrolase domain containing 6, acylglycerol lipase)
- AWAT2 (acyl-CoA wax alcohol acyltransferase 2)
- DGAT1 (diacylglycerol O-acyltransferase 1)
- DGAT2 (diacylglycerol O-acyltransferase 2)
- DGAT2L6 (diacylglycerol O-acyltransferase 2 like 6)
- FAAH (fatty acid amide hydrolase)
- MGLL (monoglyceride lipase)
- MOGAT2 (monoacylglycerol O-acyltransferase 2)
- MOGAT3 (monoacylglycerol O-acyltransferase 3)
- PLA2G4A (phospholipase A2 group IVA)

Exact source: GO:0046462
